Organism: Rattus norvegicus
Source: Gene Ontology annotations
Aspect: biological process
Evidence codes: IBA biological aspect of ancestor; IEA electronic annotation; IMP mutant phenotype; ISO sequence orthology

Genes annotated directly (5):
- Ank3 (ankyrin 3): involved in, IMP PMID:27098687
- Kif2c (kinesin family member 2C): involved in, ISO
- Camsap3 (calmodulin regulated spectrin-associated protein family, member 3): involved in, IEA; ISO
- Ckap5 (cytoskeleton associated protein 5): involved in, IEA; IBA; ISO
- Lmna (lamin A/C): involved in, ISO

GO term: establishment or maintenance of microtubule cytoskeleton polarity
Any cellular process that results in the specification, formation or maintenance of polarized microtubule-based cytoskeletal structures.
Identifier: GO:0030951
Parent terms: is a microtubule cytoskeleton organization; is a establishment or maintenance of cytoskeleton polarity
